# familial partial lipodystrophy type 2

Organism: Drosophila melanogaster
Source: Alliance of Genome Resources disease annotations
Evidence codes: IEA electronic annotation

A familial partial lipodystrophy characterized by autosomal dominant inheritance of loss of subcutaneous fat from the limbs and trunk that has material basis in mutation in the LMNA gene on chromosome 1q21.

Associated genes (2):
- LamC (Lamin C): implicated via orthology, IEA based on LMNA (Hsa) | implicated, CEA (P{UAS-LamC.K521W}unspecified) PMID:37190051
- Lam (Lamin): implicated via orthology, IEA based on LMNA (Hsa)

Identifier: DOID:0070202
Synonyms: Dunnigan syndrome; familial lipodystrophy of limbs and lower trunk; familial partial lipodystrophy Dunnigan type; FPLD2; partial lipodystrophy, Dunnigan
Parent terms: is a familial partial lipodystrophy; is a autosomal dominant disease; is a Laminopathies
